Organism: Macaca mulatta
Source: Gene Ontology annotations
Aspect: biological process
Evidence codes: IBA biological aspect of ancestor; IEA electronic annotation; ISS sequence or structural similarity

Genes annotated directly (2):
- PPIA (peptidylprolyl isomerase A): involved in, IEA; ISS
- GPR183 (G protein-coupled receptor 183): involved in, IBA; IEA

Genes annotated directly: involved in, IEA (5):
CX3CR1, CXCL17, GPR25, PF4, SBDS

Further genes annotated to more specific terms (78):
- ADGRE2 (adhesion G protein-coupled receptor E2)
- ALOX5 (arachidonate 5-lipoxygenase)
- ANXA1 (annexin A1)
- CALCA (calcitonin related polypeptide alpha)
- CCL1 (C-C motif chemokine ligand 1)
- CCL11 (C-C motif chemokine ligand 11)
- CCL13 (C-C motif chemokine ligand 13)
- CCL16 (C-C motif chemokine ligand 16)
- CCL19 (C-C motif chemokine ligand 19)
- CCL2 (C-C motif chemokine ligand 2)
- CCL21 (C-C motif chemokine ligand 21)
- CCL22 (C-C motif chemokine ligand 22)
- CCL25 (C-C motif chemokine ligand 25)
- CCL26 (C-C motif chemokine ligand 26)
- CCL27 (C-C motif chemokine ligand 27)
- CCL28 (C-C motif chemokine ligand 28)
- CCL3 (chemokine (C-C motif) ligand 3)
- CCL4L1 (chemokine (C-C motif) ligand 4-like 1)
- CCL5 (C-C motif chemokine ligand 5)
- CCL7 (C-C motif chemokine ligand 7)
- CCL8 (C-C motif chemokine ligand 8)
- CCR1 (C-C motif chemokine receptor 1)
- CCR2 (C-C motif chemokine receptor 2)
- CCR7 (C-C motif chemokine receptor 7)
- CD300H (CD300H molecule)
- CH25H (cholesterol 25-hydroxylase)
- CORO1C (coronin 1C)
- CTSG (cathepsin G)
- CX3CL1 (C-X3-C motif chemokine ligand 1)
- CXADR (CXADR Ig-like cell adhesion molecule)
- CXCL10 (C-X-C motif chemokine ligand 10)
- CXCL11 (C-X-C motif chemokine ligand 11)
- CXCL13 (C-X-C motif chemokine ligand 13)
- CXCL16 (C-X-C motif chemokine ligand 16)
- CXCL6 (C-X-C motif chemokine ligand 6)
- CXCL8 (C-X-C motif chemokine ligand 8)
- CXCL9 (C-X-C motif chemokine ligand 9)
- CXCR1 (C-X-C motif chemokine receptor 1)
- CXCR2 (C-X-C motif chemokine receptor 2)
- CYP7B1 (cytochrome P450 family 7 subfamily B member 1)
- DPEP1 (dipeptidase 1)
- EDN2 (endothelin 2)
- EDN3 (endothelin 3)
- EDNRB (endothelin receptor type B)
- FFAR2 (free fatty acid receptor 2)
- FLT1 (fms related receptor tyrosine kinase 1)
- GAS6 (growth arrest specific 6)
- GBF1 (golgi brefeldin A resistant guanine nucleotide exchange factor 1)
- GPR35 (G protein-coupled receptor 35)
- HSD3B7 (hydroxy-delta-5-steroid dehydrogenase, 3 beta- and steroid delta-isomerase 7)
- IL17RC (interleukin 17 receptor C)
- ITGB2 (integrin subunit beta 2)
- JAML (junction adhesion molecule like)
- KIT (KIT proto-oncogene, receptor tyrosine kinase)
- LGALS3 (galectin 3)
- LOC100430627 (C-C motif chemokine 4)
- LOC701946 (C-X-C motif chemokine 5)
- MDK (midkine)
- MSMP (microseminoprotein, prostate associated)
- NINJ1 (ninjurin 1)
- PDGFB (platelet derived growth factor subunit B)
- PF4V1 (platelet factor 4 variant 1)
- PIK3CA (phosphatidylinositol-4,5-bisphosphate 3-kinase catalytic subunit alpha)
- PIKFYVE (phosphoinositide kinase, FYVE-type zinc finger containing)
- PLEC (plectin)
- PPBP (pro-platelet basic protein)
- PPIB (peptidylprolyl isomerase B)
- PTN (pleiotrophin)
- PTPRO (protein tyrosine phosphatase receptor type O)
- S100A8 (S100 calcium binding protein A8)
- S100A9 (S100 calcium binding protein A9)
- SCG2 (secretogranin II)
- SLC12A2 (solute carrier family 12 member 2)
- SYK (spleen associated tyrosine kinase)
- TAFA4 (TAFA chemokine like family member 4)
- TNFSF11 (TNF superfamily member 11)
- TREM1 (triggering receptor expressed on myeloid cells 1)
- TRPM4 (transient receptor potential cation channel subfamily M member 4)

GO term: leukocyte chemotaxis
The movement of a leukocyte in response to an external stimulus.
Identifier: GO:0030595
Synonyms: immune cell chemotaxis; leucocyte chemotaxis
Parent terms: is a leukocyte migration; is a cell chemotaxis
Child terms with annotated genes: leukocyte chemotaxis involved in inflammatory response (5); dendritic cell chemotaxis (7); monocyte chemotaxis (15); mast cell chemotaxis (1); macrophage chemotaxis (7); lymphocyte chemotaxis (17); granulocyte chemotaxis (53)
